Organism: Mus musculus
Source: Gene Ontology annotations
Aspect: molecular function
Evidence codes: EXP inferred from experiment; IBA biological aspect of ancestor; IDA direct assay; IEA electronic annotation

Genes annotated directly (1):
- Slc25a44 (solute carrier family 25, member 44): enables, EXP PMID:31435015; IDA PMID:31435015; IDA (part of branched-chain amino acid transport; occurs in mitochondrial inner membrane) PMID:31435015; IEA; 1 more

Further genes annotated to more specific terms (9):
Slc38a9, Slc3a2, Slc43a1, Slc43a2, Slc6a14, Slc6a15, Slc7a4, Slc7a5, Slc7a8

GO term: branched-chain amino acid transmembrane transporter activity
Enables the transfer of branched-chain amino acids from one side of a membrane to the other. Branched-chain amino acids are amino acids with a branched carbon skeleton without rings.
Identifier: GO:0015658
Synonyms: branched-chain aliphatic amino acid transmembrane transporter activity; branched-chain aliphatic amino acid transporter activity
Parent terms: is a carboxylic acid transmembrane transporter activity
Child terms with annotated genes: L-valine transmembrane transporter activity (1); L-isoleucine transmembrane transporter activity (2); L-leucine transmembrane transporter activity (8); branched-chain amino acid:sodium symporter activity (2)
